Organism: Mus musculus
Source: Enrichr library Tabula Muris
Set type: marker genes of a cell type
Resource: https://tabula-muris.ds.czbiohub.org/

Genes (74):
- Coro1a (coronin, actin binding protein 1A)
- Cd79b (CD79B antigen)
- Aff3 (AF4/FMR2 family, member 3)
- Vpreb3 (V-set pre-B cell surrogate light chain 3)
- Ptprcap (protein tyrosine phosphatase receptor type C polypeptide-associated protein)
- Tspan32 (tetraspanin 32)
- Ciita (class II transactivator)
- Ly6d (lymphocyte antigen 6 family member D)
- Cd74 (CD74 antigen (invariant polypeptide of major histocompatibility complex, class II antigen-associated))
- Spib (Spi-B transcription factor (Spi-1/PU.1 related))
- Tmsb10 (thymosin beta 10)
- Ptprc (protein tyrosine phosphatase receptor type C)
- Ccr7 (C-C motif chemokine receptor 7)
- Cd79a (CD79A antigen (immunoglobulin-associated alpha))
- Lsp1 (lymphocyte specific 1)
- Cd2 (CD2 antigen)
- Map4k1 (mitogen-activated protein kinase kinase kinase kinase 1)
- Dok3 (docking protein 3)
- Tnfrsf13c (tumor necrosis factor receptor superfamily, member 13c)
- Hvcn1 (hydrogen voltage-gated channel 1)
- Xylt1 (xylosyltransferase 1)
- Pax5 (paired box 5)
- Bend5 (BEN domain containing 5)
- Cd200 (CD200 molecule)
- Fcrl1 (Fc receptor-like 1)
- Fcrla (Fc receptor-like A)
- Rac2 (Rac family small GTPase 2)
- Sell (selectin, lymphocyte)
- Tbc1d10c (TBC1 domain family, member 10c)
- Btla (B and T lymphocyte associated)
- Cd22 (CD22 antigen)
- Prkcb (protein kinase C, beta)
- Irf4 (interferon regulatory factor 4)
- Pou2f2 (POU domain, class 2, transcription factor 2)
- Ctse (cathepsin E)
- Il5ra (interleukin 5 receptor, alpha)
- Rhoh (ras homolog family member H)
- B3gnt5 (UDP-GlcNAc:betaGal beta-1,3-N-acetylglucosaminyltransferase 5)
- Gpr171 (G protein-coupled receptor 171)
- Bank1 (B cell scaffold protein with ankyrin repeats 1)
- Ikzf3 (IKAROS family zinc finger 3)
- Napsa (napsin A aspartic peptidase)
- Syk (spleen tyrosine kinase)
- Pou2af1 (POU domain, class 2, associating factor 1)
- Btk (Bruton agammaglobulinemia tyrosine kinase)
- Blk (Blk proto-oncogene, Src family tyrosine kinase)
- Bcl11a (BCL11 transcription factor A)
- Filip1l (filamin A interacting protein 1-like)
- Ifi209 (interferon activated gene 209)
- Cytip (cytohesin 1 interacting protein)
- Clcf1 (cardiotrophin-like cytokine factor 1)
- Rhof (ras homolog family member F (in filopodia))
- Ms4a1 (membrane-spanning 4-domains, subfamily A, member 1)
- Cxcr4 (C-X-C motif chemokine receptor 4)
- Gpr183 (G protein-coupled receptor 183)
- Plcg2 (phospholipase C, gamma 2)
- Ebf1 (early B cell factor 1)
- Cd52 (CD52 antigen)
- Snn (stannin)
- Capg (capping actin protein, gelsolin like)
- Treml2 (triggering receptor expressed on myeloid cells-like 2)
- Card11 (caspase recruitment domain family, member 11)
- Cd37 (CD37 antigen)
- Satb1 (special AT-rich sequence binding protein 1)
- Cxcr5 (C-X-C motif chemokine receptor 5)
- Cr2 (complement receptor 2)
- Cd53 (CD53 antigen)
- Cd19 (CD19 antigen)
- Rnase6 (ribonuclease, RNase A family, 6)
- Chst3 (carbohydrate sulfotransferase 3)
- Pik3ip1 (phosphoinositide-3-kinase interacting protein 1)
- P2ry10 (purinergic receptor P2Y, G-protein coupled 10)
- Ltb (lymphotoxin B)
- Cd69 (CD69 antigen)

Gene set: B Cell Liver CL:0000236
